Organism: Homo sapiens
Source: Gene Ontology annotations
Aspect: molecular function
Evidence codes: IDA direct assay; IEA electronic annotation; TAS traceable author statement

Genes annotated directly (4):
- CDCA7 (cell division cycle associated 7): enables, IDA (occurs in nucleosome) PMID:39178260
- EGR1 (early growth response 1): enables, IDA PMID:25258363
- UHRF1 (ubiquitin like with PHD and ring finger domains 1): enables, IDA PMID:17673620; IDA PMID:27595565; TAS PMID:33939809; IEA
- WT1 (WT1 transcription factor): enables, IDA PMID:25258363

GO term: hemi-methylated DNA-binding
Binding to double-stranded hemi-methylated DNA at replication foci (one strand methylated, while the other strand is unmethylated). Methylation of cytosine or adenine in DNA is an important mechanism for establishing stable heritable epigenetic marks.
Identifier: GO:0044729
Synonyms: double-stranded hemi-methylated DNA binding
Parent terms: is a double-stranded DNA binding
